microRNA set: kinociliary basal body (GO:1902636)
Species: Homo sapiens
Database: miEAA, GO Annotations indirect mature

microRNAs (31):
hsa-miR-140-3p, hsa-miR-192-5p, hsa-miR-204-5p, hsa-miR-211-5p, hsa-miR-215-5p, hsa-miR-221-3p, hsa-miR-222-3p, hsa-miR-224-3p, hsa-miR-301a-3p, hsa-miR-3124-3p, hsa-miR-3692-3p, hsa-miR-374c-3p, hsa-miR-412-3p, hsa-miR-424-5p, hsa-miR-4287, hsa-miR-4469, hsa-miR-4639-3p, hsa-miR-4685-3p, hsa-miR-4694-3p, hsa-miR-4778-3p, hsa-miR-503-5p, hsa-miR-522-3p, hsa-miR-6079, hsa-miR-628-3p, hsa-miR-630,
hsa-miR-671-5p, hsa-miR-6754-3p, hsa-miR-6828-5p, hsa-miR-6837-3p, hsa-miR-6867-3p, hsa-miR-7113-3p
